# GOBP__DE_NOVO_NADPLUS_BIOSYNTHETIC_PROCESS_FROM_L_TRYPTOPHAN

Organism: Mus musculus
Source: MSigDB 2026.2.Mm, GO biological process

'de novo' NAD+ biosynthetic process from L-tryptophan

Members (9):
- Afmid (arylformamidase)
- Ido2 (indoleamine 2,3-dioxygenase 2)
- Nadsyn1 (NAD synthetase 1)
- Haao (3-hydroxyanthranilate 3,4-dioxygenase)
- Ido1 (indoleamine 2,3-dioxygenase 1)
- Qprt (quinolinate phosphoribosyltransferase)
- Kynu (kynureninase)
- Nmnat2 (nicotinamide nucleotide adenylyltransferase 2)
- Kmo (kynurenine 3-monooxygenase)

Exact source: GO:0034354
